Organism: Schizosaccharomyces pombe
Source: Gene Ontology annotations
Aspect: molecular function
Evidence codes: EXP inferred from experiment; IDA direct assay; IEA electronic annotation

Genes annotated directly (4):
- bet4: enables, IEA
- cwg2: enables, EXP PMID:9781874; IEA
- cwp1: contributes to, IDA PMID:9781874 | enables, IEA
- ptb1: enables, IEA

GO term: protein geranylgeranyltransferase activity
Catalysis of the covalent addition of a geranylgeranyl (20-carbon isoprenoid) group via thioether linkages to a cysteine residue at or near the C terminus of a protein.
Identifier: GO:0004661
Synonyms: protein-cysteine geranylgeranyltransferase activity
Parent terms: is a protein prenyltransferase activity
Child terms with annotated genes: CAAX-protein geranylgeranyltransferase activity (2); Rab geranylgeranyltransferase activity (3)
